Organism: Homo sapiens
Source: Probes & Drugs

Targets (4):
- P2RX1 (purinergic receptor P2X 1): biochemical pActivity 7.37; cellular pActivity 7.37
- P2RX2 (purinergic receptor P2X 2): biochemical pActivity 6.4; cellular pActivity 6.4
- P2RX3 (purinergic receptor P2X 3): biochemical pActivity 7.08; cellular pActivity 6.99
- P2RY1 (purinergic receptor P2Y1): biochemical pActivity 4.67

Compound: ISOPPADS
